Organism: Homo sapiens
Source: ChEA3, GTEx co-expression library
Content: the 300 genes whose expression follows the factor's most closely across GTEx samples

Co-expressed genes (300):
ZNF224, ZSCAN22, ZNF225, ZNF550, NVL, ZNF317, AASDH, POGLUT1, MED17, ZNF417, ZNF816, PROX2, ZNF234, FAM156B, ZNF81, ZNF845, ZNF45, ZNF773, MITD1, FSAF1, ZNF701, ZNF490, CNOT2, ZNF530, MCM3AP-AS1,
ZNF557, SIKE1, TTC9C, ZNF616, PMS2P3, GPN2, GPATCH1, ZNF155, ZNF283, ZNF718, HDAC3, ZNF623, UBXN7, TAS2R5, ALG6, ZNF14, DDX55, PRR14L, FBXO48, ZNF227, ZNF180, NPAT, DCLRE1C, ZNF619, ZNF182,
COX10-DT, AP4B1-AS1, ZNF785, NSMAF, ZNF526, ZNF468, TFAP4, EPG5, ZKSCAN3, CEPT1, TYW5, USP48, ATP7A, KIN, INTS4, RAD18, LINS1, KDM4A, TRNAU1AP, TPRA1, ZNF250, EXO5, BTN2A3P, NOL8, TRPM7,
ZNF581, PSMD5, ZNF416, ZNF852, ZNF430, PAXIP1-AS2, ZC3HAV1L, ZBTB24, ZNF230, RNF111, ZNF134, DDB2, ZNF28, NKAPP1, ERCC5, ZCCHC8, EXOSC2, TMPPE, ZNF221, DCAF17, PMS2, COX19, SNRNP48, ZBTB34, LTO1,
ZNF654, ZNF813, BCDIN3D, ZNF786, NFE2L3, SKIC3, TOP3B, ERCC6, SLC35E2A, ZNF211, MRPL53, VHL, TUT7, ZNF699, ZUP1, ZNF674, TEFM, ZNF776, ASB7, MGME1, PWWP2A, BLOC1S3, SLC30A6, RBMX2, SLFN12,
USP3, TAMM41, ZNF223, ZNF282, MED23, ZNF625, ZNF808, AP5Z1, MOB1A, RBBP5, MAP3K7, ZNF12, ATXN3, ZNF850, ZNF600, METTL4, ACAP2, ZNF564, HDAC11, ERI3, SART3, FAM13A-AS1, SLX4IP, ZFYVE26, TRMT10B,
ZNF235, PRPF39, ZNF263, ANKZF1, NBR2, ZNF780A, FAM111A-DT, KLHL18, ZCCHC7, KRABD5, BTN2A2, DGUOK-AS1, UHRF2, CYB561D1, ANKRD49, IFT22, HARS2, RPL32P3, SRGAP2B, ZNF799, CCDC92, TMEM68, MRI1, ZSWIM3, TDG,
ZNF256, FKBP15, CHD8, CASP2, ZNF292, RASA2, UBE2Z, MRE11, EED, DDX31, ZBTB1, KHDRBS3, BLOC1S5, ATAD2B, ZNF669, ZNF830, RAD51-AS1, SRGAP2C, FAM47E, BTG1, ARHGAP35, POLH, RACK1, PARP16, ZNF286A,
TENT2, SCYL3, OTULIN, TIAL1, PAPOLG, THOC2, CRYGS, TIRAP, DBR1, NME5, CPNE1, VPS33B, AMMECR1, ZNF7, ISY1, SMARCAD1, ZNF765, MAML1, WDR36, DUSP12, MR1, ASB16-AS1, CTDSPL2, ZSWIM1, IGSF11,
ETAA1, C14orf93, MED6, LRIG2, TRIM65, ZNF347, DNAJC9, DCP2, METTL18, SKP2, GTPBP3, ELOA-AS1, BAX, ZNF286B, CDC23, TRIM25, RNF135, HCP5, KDM2B, PRR3, ZNF107, TET3, ZMYM6, ZBTB3, VPS36,
CXorf38, SERPINE3, STARD5, ZNF551, ZNF93, ZNF90, ZC3H11A, HEATR6, FBXW2, RAB35, ARL6IP6, IQCK, COLGALT1, ASRGL1, FAM181A, CFAP36, CST3, BORA, PDS5A, PALB2, MTERF1, BUB3, ZSCAN25, QTRT2, HABP4,
AGAP2-AS1, RUFY1, COPRS, ZNF26, ACBD6, CFAP90, ZNG1C, APBA3, TICAM2, DPP9-AS1, KDM4C, ZBTB6, GNB1L, XPC, LRRC57, ABT1, MSL2, TRIM34, FNBP4, CWC22, ZNF77, ZNF484, DRAM2, NEMP1, CCDC174

Transcription factor: ZNF284 (zinc finger protein 284)
